Organism: Homo sapiens
Source: Gene Ontology annotations
Aspect: biological process
Evidence codes: IBA biological aspect of ancestor; IEA electronic annotation; ISS sequence or structural similarity; NAS non-traceable author statement

Genes annotated directly (4):
- HCRT (hypocretin neuropeptide precursor): involved in, IBA
- IL18 (interleukin 18): involved in, ISS PMID:11506998
- MCHR1 (melanin concentrating hormone receptor 1): involved in, ISS; IEA
- MRGPRX2 (MAS related GPR family member X2): involved in, NAS PMID:12915402

Further genes annotated to more specific terms (1):
PLN

GO term: sleep
Any process in which an organism enters and maintains a periodic, readily reversible state of reduced awareness and metabolic activity. Usually accompanied by physical relaxation, the onset of sleep in humans and other mammals is marked by a change in the electrical activity of the brain.
Identifier: GO:0030431
Parent terms: is a multicellular organismal process
Child terms with annotated genes: circadian sleep/wake cycle, sleep (1)
